Transcription factor: ZSCAN26 (zinc finger and SCAN domain containing 26)
Species: Homo sapiens
Database: ChEA3 tissue library, cervix
Content: genes co-expressed with the factor in samples of this tissue

Co-expressed genes (300):
PCDHGA9, FMO4, ARHGAP20, TRIM36, SPART, UTP14C, CYP27A1, ZNF184, SESTD1, BDH2, DHFR2, FIG4, UFM1, POLR3GL, GUCY1B1, RAD17, EEA1, MITF, ZNF254, RNF11, OSBPL1A, ZNF582, NEK11, SMARCE1, ARHGAP12,
RP3-403A15.5, OSBPL8, HBP1, KYAT3, UBTD2, TCEAL1, STX18, UBL3, ZC2HC1A, C8orf48, WDR47, MRAS, SMAD9, ARL1, GPX8, FBXO11, C5, STRADB, FKBP7, GOLGA6L7, AZI2, ZBTB1, RWDD3, RUFY3, CSGALNACT2,
MICOS10-NBL1, CCNG2, TMOD1, TCEAL9, SERINC1, RECK, STON1, ZFP69B, OSGIN2, RAB23, ARHGAP24, LCA5, ZNF521, VAMP4, ZNF436, SNX9, RAB9B, GTF2IP4, GSTA4, CCNG1, GPR137B, PROS1, WDR48, DIXDC1, CTB-50E14.5,
FABP3, DYRK3, CTSO, UBE2E3, CEP170, TMEM200A, RP11-75L1.2, PCDHGB7, KCND2, ZMYND11, CDO1, PKIG, FAP, RCBTB1, CTSK, RP11-798K23.5, CCDC178, LL0XNC01-240C2.1, KHDRBS3, HEPH, DOK5, BRINP1, RP11-703I16.3, PURG, ADH5,
MGP, TPT1, MMP2, PCDHGA11, PCDHGA12, VAT1L, TMX3, MTCL3, LRCH2, FANCF, MAGED4, PCDHGB4, H2BW2, RBMXP4, PTGDR, CNRIP1, LUM, FNDC4, SCARB2, MIMS2, SELENOP, TCEAL2, HOXD12, RP11-130L8.3, TP53BP2,
FDCSP, ARB2A, DYNC1I2, ATP5PBP5, S1PR1, DCN, LOC100421166, NR0B1, MAGEH1, CEMIP, PAMR1, ARHGEF3, SFRP1, RND3, TMSB15A, CALD1, MAGED4B, TCAF1, DPP4, CYP39A1, USP9YP21, PTN, FAM162B, TPST1, REXO2,
BTF3P5, CNTNAP3P1, NLGN1, RPL5P14, CTHRC1, CORO2B, TBC1D3E, PCDHB3, TMEM35A, STMN2, EIF2S2P3, LRRC66, ZNF454, PCDHA6, DESI2, ABCA6, RP4-785G19.2, TCEAL7, CDK19, ZNF502, PCDHB5, HOXD13, PTGER2, EDA2R, TMEM132D,
MMP3, RSPO1, NAP1L3, OLFML3, MSTN, GNG8, PCDHA3, CTB-134H23.2, SOWAHA, RP13-565O16.2, HSD17B14, PDC, SGIP1, SRPX2, C1S, PRRX1, WNT2, GPNMB, ADD3, LRRC17, SLC17A5, ZEB1, PCDHGA3, MICU2, ARMCX1,
ASTN1, RNF146, PCDH18, APPL2, SC5D, SPHKAP, TMEM215, ADGRL4, YWHAZP4, HOXA13, PCDHA2, CATSPERT, EPS8, MICU3, PLPP4, AC007229.3, RP11-214N15.5, PAM, RXFP1, MEAF6, HPSE2, PKD2, COL24A1, PDPN, ANGPTL2,
DNAI3, SETP8, TRAF6, NDN, BFSP1, ZPLD1, SPATA18, ATG14, RP11-293D9.2, GNA14, RARS2, RP11-640M9.4, COL14A1, RHOQ, UCP1, SPAST, AC111155.1, SOCS5, MAP1A, GPATCH11, MOCS2, RPS3AP54, RPL7P8, RP11-876N24.1, CYBRD1,
AC006994.1, SAMTOR, MTCO1P53, LPAR1, ALDH1A2, RP11-40H20.5, TMEM252, MRPL49P1, AC006994.3, UBE2F, KRTAP1-5, CIR1P1, TRPA1, MMP8, RPL7P45, NPM1P52, SPON2, RP1-95L4.3, SRSF10P1, SECISBP2L, CLDN11, CDH13, ZNF606, UBTFL8, RNF144A,
ADAM30, PTGES3P1, CICP19, RP4-792G4.3, SNRPEP6, GRIA3, HAUS1, SERP2, PTGFR, PCDHGA4, ALDH1A1, MDFIC, CTA-215D11.4, METTL24, TMEM263, MFAP4, RNF183, RP11-488L18.1, MTATP8P2, CASP12, NIFKP6, PCDHB7, MMUT, RP11-517P14.7, C14orf132
